# RNA and DNA Metabolism Dysregulation

Organism: Homo sapiens
Source: Enrichr library Elsevier Pathway Collection
Set type: genes taking part in a curated pathway
Resource: http://www.transgene.ru/disease-pathways/

Genes (16):
ADARB1, ANG, C9orf72, DDX17, DROSHA, FUS, HNRNPA1, HNRNPA2B1, PTBP1, SETX, SRSF10, SRSF2, TAF15, TARDBP, TBP, YBX1
